Organism: Homo sapiens
Source: Alliance of Genome Resources disease annotations
Evidence codes: IAGP association of genotype and phenotype

Associated genes (1):
- MAB21L2 (mab-21 like 2): implicated, IAGP

Disease: syndromic microphthalmia 14
A syndromic microphthalmia characterized by microphthalmia with coloboma or clinical anophthalmia, with or without rhizomelic skeletal dysplasia that has material basis in heterozygous or homozygous mutation in the MAB21L2 gene on chromosome 4q31.3.
Identifier: DOID:0111802
Synonyms: colobomatous microphthalmia-rhizomelic dysplasia syndrome; MAB21L2-RELATED CONDITION; MCOPS14; MCSKS; MICROPHTHALMIA/COLOBOMA AND SKELETAL DYSPLASIA SYNDROME; microphthalmia and/or coloboma with or without rhizomelic skeletal dysplasia
Parent terms: is a autosomal genetic disease; is a syndromic microphthalmia; is a coloboma
